Organism: Sus scrofa
Source: Gene Ontology annotations
Aspect: biological process
Evidence codes: IEA electronic annotation

Genes annotated directly (3):
- CLN3 (CLN3 lysosomal/endosomal transmembrane protein, battenin): involved in, IEA
- FER (FER tyrosine kinase): involved in, IEA
- GNA12 (G protein subunit alpha 12): involved in, IEA

Further genes annotated to more specific terms (9):
THBS1 HYAL2 DMTN BAG4 DDR2 ITGB1 PRKCE TGFB1 MACIR

GO term: regulation of fibroblast migration
Any process that modulates the rate, frequency or extent of fibroblast cell migration. Fibroblast cell migration is accomplished by extension and retraction of a pseudopodium.
Identifier: GO:0010762
Synonyms: regulation of fibroblast cell migration
Parent terms: is a regulation of cell migration
Regulates: regulates fibroblast migration
Child terms with annotated genes: positive regulation of fibroblast migration (7); negative regulation of fibroblast migration (2)
